microRNA set: GO0071141 smad protein complex
Species: Rattus norvegicus
Database: miEAA, miRWalk GO mature

microRNAs (3):
rno-miR-29a-3p, rno-miR-146a-5p, rno-miR-23b-3p
